hsa-miR-9985
Homo sapiens, DIANA-TarBase v9

Targets supported by HITS-CLIP (1698):
NEMF, GGA1, DRD1, AMMECR1L, RABGAP1, RWDD2A, RPL23A, IFT81, SLC20A1, IPO8, USP9X, GNPDA2, ARPC4, C6orf120, NOTCH1, CCN3, NF1, UNC79, KPNB1, PPFIA2, EID1, TRIM2, TENM2, SLITRK5, TM9SF4,
NLN, USP24, SELENOP, C2CD2, KDM3B, COPA, RANBP2, SCN8A, MOAP1, DELE1, NBR1, ID3, NBAS, PRPF39, PABPC4, SEMA6D, SATB1, ADAM9, FASTKD5, SSBP2, SLC25A25, CDK18, MMUT, HELZ, SEC62,
STYX, RALGAPB, DLG1, KIDINS220, HIPK3, ADCY7, POM121, SMIM14, JAZF1, AP2A1, FNDC3B, AKT3, SMG8, TOP2A, ENSG00000290146, JAM2, PCDHAC2, MGAT5B, RCOR3, BLOC1S5-TXNDC5, MPZL3, GFER, HLCS, PJA2, GEMIN4,
ENSG00000288637, INIP, CLSTN2, PWWP2A, TMTC1, FBXW11, AP3S2, CTDP1, FUCA1, OGFRL1, KPNA5, RC3H1, KCNK1, MMS22L, RRAGD, PRUNE2, CHD6, UBE2O, ZNF384, ZNG1A, ANKRD40, PRPF3, AGO2, SDAD1, UBA1,
RINT1, KRT5, SMC5, CHD8, ARID5B, SYTL5, MAN2A1, ENTPD5, TM9SF3, KARS1, PARVA, MATR3, MTSS2, TSPAN7, VIM, PANK1, LONRF1, DCLK2, TXNDC15, SLC25A44, APH1B, RPS6KC1, KIF5B, ASCC3, CNOT6,
REST, LMNB1, MIER2, RAB4B-EGLN2, RIMS2, NELL2, ZNF697, GNAS, ARHGEF3, NDRG1, SEC16A, ADAMTS19, MAGI1, ZFR, FAM20B, CERS6, PPM1E, PCDHA3, RHOBTB3, VCPIP1, SHOC2, TIMELESS, LAPTM4B, RAB6B, PTPRJ,
ATP2B1, SIK3, DCTN2, JARID2, EGR3, GPD2, EMC8, MFSD2A, EPB41, EEA1, PLPPR2, NBPF8, MAPK1IP1L, CHEK1, KIF21A, RYR2, FBXL20, REXO5, POFUT1, ZRANB1, ZNHIT6, NEURL4, SF3B1, KDM3A, UBE3A,
LRP1B, RPIA, LENG8, NEXMIF, MAPT, MPL, RSBN1L, NT5C1A, CNDP1, CHERP, UBXN7, WEE1, POLR3B, DNAJB11, BEX3, SMAD5, GNG2, EIF5, LPP, ANK2, DNAJC2, MTMR1, PARPBP, ARFIP1, CBX5,
SUMF1, PXK, NBN, ADGRL3, BMPR2, DYNC2LI1, ZNF780B, NOTCH2, WASHC2C, HNRNPK, AKIRIN2, SDCBP, POLR1A, TMEM59, NFAT5, NFS1, CABIN1, MAP1A, CASC3, PFKM, GALK2, PAIP2, PPIG, VAMP2, MAPK9,
FBLN5, CYRIA, PCM1, ARHGAP5, PDS5A, MTA3, TRIM26, UHMK1, PLS1, DNAJC13, SLC9A7, MCM4, SEC23B, ACO1, MSL1, FAM222B, PLEKHA6, PPM1G, TASOR, VSIG10, PALLD, ANKRD28, ZMYM2, GET4, A2M,
ANKRD17, ZBTB10, PRDX2, CD46, CACNB4, ACTN4, DHX32, MIER3, SLU7, SSX2IP, CTNNBL1, SREK1IP1, ENSG00000290263, CITED2, RGL1, HP1BP3, ONECUT2, PPP4R3A, PCDHA5, RNF31, XPOT, SLTM, ARL6IP1, MARK3, PAIP1,
NCALD, PPP2R1A, EVI5, TMEM131, METAP1, MBOAT2, NPTN, SIK2, GRIA2, GXYLT1, ZNF385A, RECQL4, EDEM2, MYCBP2, RGPD6, PHPT1, DYRK1A, SEC22A, PPP6C, MICOS10-NBL1, ADAM23, NAA10, PSMD5, WASL, AGGF1,
LATS1, ARRDC1, EIF4G1, CPEB4, SCYL2, DMXL1, PPP4R3B, MKNK2, FMNL2, PPP2R1B, PTPRB, BABAM2, KATNBL1, MAP3K9, PDLIM5, AMOTL1, TTI1, CHMP3, AGO3, SEMA4C, CEP135, SNX12, GSK3B, SLCO3A1, ZNF292,
PEAK1, TMX1, LSM3, KLHL25, C2CD3, POLR3C, ENTPD7, GTF2H5, RAD17, MACF1, TRMT2A, FOXO3, IL16, IGF2R, ZFHX3, P4HB, GALNT13, DHX30, PDK3, QRICH1, ENSG00000285000, ENTREP3, SHQ1, ZNF462, EXOC8,
SUPV3L1, WDR3, AP1G1, FARSB, NWD2, ZBTB37, NCDN, VSTM2A, ID4, MDM4, PLAGL1, CTNNB1, JUP, FAM168A, USP34, SETD5, CREB3L2, ENSG00000283228, GRPEL2, RSF1, F3, MPHOSPH9, FSTL5, PRR3, SPTSSB,
SLC39A14, BTG1, CACUL1, ZNF618, KIF21B, LIN54, ARFGEF2, CDC42BPB, PLK2, LMLN, QKI, WDR26, ZBTB41, VPS35, PSMA6, POLA1, HAUS3, ENSG00000285130, KRIT1, ARHGAP35, ATP7A, GCC2, PDPR, CCNG1, HYCC2,
PDIA5, CMTR2, SPPL2A, SRCAP, SUGT1, SEPTIN10, KLF3, PURA, HECTD4, RAB30, ASPH, BRD7, TRIO, USP42, WDR6, NUAK2, TSPAN33, SLC2A13, NCAM2, STRBP, INTS12, LIN7A, RGS8, RMC1, PPP1R16B,
CELSR3, PRAG1, LIFR, CEP192, FLNA, NT5DC1, ZFAND5, PLEKHA8, NTRK2, RAPGEF5, TAF8, HCN1, TRPC4AP, ASTN1, ZNF619, WIPF3, ST8SIA3, ATM, RASGRP1, HINT3, TLNRD1, SORL1, OGA, AMPD2, CTDSP2,
ITSN2, PCDHA11, DOCK5, CLTC, DDI2, MEF2D, SLC19A3, BEND3, MTMR4, MED13, UQCR11, PROX1, TENT4A, PRICKLE1, UGT8, MOB4, ENSG00000263020, ELOVL4, ZBTB39, GREB1, ZNF160, NRCAM, STAG1, AP3B1, RGS4,
SLC38A11, PLD3, PHLPP1, CYLD, WDR19, MAP7, MARCHF5, TMEM178A, PEA15, NFE2L2, MEF2A, DROSHA, TBL3, CSF1, MAD2L2, UBE2L6, SNRPN, ERP29, GTPBP10, USP31, MATN3, NUP153, SPOUT1, TMEM130, SMURF1,
GYS1, S100A9, NOVA1, PTPRG, ZFY, KIZ, MIOS, ZNF426, RAD50, TMCC1, IARS1, HOOK3, MED12, PSAP, SFXN2, SIMC1, ANKRD36, CNN3, HSDL2, PECAM1, SNAPC3, SMARCA5, EPS8, CAB39L, API5,
EEIG1, NOTCH3, FBXW2, NPRL3, ARMC8, FOXRED1, CD55, DNAJC27, TAMM41, RLIM, DTX4, PFKFB2, RPS15A, ZBTB44, EIF2S3B, BCCIP, KLF11, EIF3E, LFNG, MORC3, PRKAR2A, VAPB, DUS4L-BCAP29, RAPGEF2, PKN2,
SYNE2, STON2, ITPRIPL2, ABI1, ATG3, PMPCB, ZNF430, PREP, TRIP12, CPT1A, CRTAP, PCDHA2, C9orf78, RB1CC1, SESTD1, ABHD8, HMGXB3, TIFA, PHF5A, SHH, AFTPH, TRIP6, TTC21B, COL21A1, HDHD2,
NLK, ITGAV, MRPS35, TMEM50A, RICTOR, COA6, BRCA2, ZNF253, PRKCE, BCAR3, CRNKL1, ZNF207, GRM5, ENSG00000282034, KCNB2, BCL7A, GAS7, DHTKD1, BACC1, PUM2, EIF3B, PRMT7, DUSP8, B4GALT7, UGDH,
GALNT1, SRI, EHF, MIEN1, MON2, IPO7, DGKG, LAPTM4A, ATF2, EXOC6B, BRF1, KDM4C, AGPAT3, MAPKAPK5, PTBP3, LTN1, INA, DCP2, UNKL, ARPIN-AP3S2, TRAFD1, SCML1, DDX54, RAP2A, SEH1L,
ACTR1B, TMT1A, ANK1, EPOP, RNF103-CHMP3, ENSG00000125695, PXN, IRAK3, NCOR1, GNG12, SNX13, PPFIA1, DDHD2, CDC42BPA, NLGN3, CAPN15, NSMCE3, FNBP1, ETS2, MBD2, PPP4R2, DERL1, AAGAB, RPL7L1, CSRP2,
GUCA1C, DOCK9, HS2ST1, LTBP1, TPP1, IGSF3, NDFIP2, ATP5F1E, PCDHA8, BMP7, OGDHL, RIF1, RGS17, CBL, KRT6A, CCT5, BRWD1, ESYT2, TRMU, KIF1B, THNSL1, SLC24A3, CNTNAP4, EIF2AK4, MAP3K4,
HMGXB4, CCT4, PDLIM1, ZBTB17, STMN2, MOCS2, ERBB4, AEN, CSNK2A3, KMT5C, USP33, FUBP3, ZNF8, SLC12A2, PDE6B, TRAPPC10, ATAD2B, SYK, PLCL1, SAMD4A, ACTR3B, TBK1, UBE2N, BAZ2A, AFF4,
TAF4B, MMP16, ADAM17, GBF1, CYYR1, ACVR1, ADCY6, FOXA1, KLF12, SYNJ2BP-COX16, CELSR2, CD53, BAZ1B, OSBP2, PRR14L, ZFYVE26, HOOK1, NBEAL1, HNRNPA1, ARB2A, ZDHHC18, SIPA1L3, PYCR2, TSEN34, EXOSC8,
CDKN1A, ZNF460, KDM6A, PCDHA1, ZHX1, CDK5R1, ODR4, CILK1, EPHA4, ZBTB34, IQSEC1, SLC4A7, CCDC93, FBLN7, OPA1, FXR1, RNF146, LRRC4, PLCB1, SEMA3B, SF3B3, BCL2L11, RNF152, MGAT4C, ADAM22,
TMEM178B, RANBP6, ENSG00000259529, EXT1, MASTL, LARP4B, TAOK3, NFATC3, CDC23, GOLM1, ASAH1, CCNT1, ITGA1, CECR2, DCXR, IFIT2, TTC3, GRIA4, SLC9A1, EPS15, LAMC1, FBXO45, BPTF, CLDN3, GNA12,
APPBP2, ZNF140, SH3GLB2, CALCRL, ZNF24, VCPKMT, MET, EEPD1, NPEPPS, MOB3B, KRR1, MARCHF6, GPNMB, PPARGC1B, CAPN7, NELL1, APC, PCDHGC5, SUSD4, PHB1, SGMS1, CSMD3, FBXO33, RGPD5, FASN,
ZNF652, CACNB2, CHL1, MGA, AP2B1, CCNJ, UQCRC1, SLC1A1, CNOT8, PRKDC, SUPT6H, DDX17, FBXW5, CDH10, ZC3H11A, BZW1, BIRC6, TDP1, SYNJ1, NRDC, TCIM, ADH5, SLC38A6, UTP20, PURB,
TFAP2A, ELOA, HECTD1, RPS6KA5, ACVR1C, WWC1, PHLPP2, ARFGEF1, NUP43, NCOA2, SLC12A4, SEC24B, CAPRIN2, ZNF644, ZNF484, NDUFS4, TMSB10, PHAF1, CD276, SOBP, TWSG1, EGR1, REPS2, UBE2D1, ENSG00000285953,
CREBL2, CCNA2, ECI2, SLITRK3, IKZF1, MSANTD3-TMEFF1, SIK1, PLXNB2, MTPN, PTPN13, SULF2, GOLGA4, SNX19, PTK7, KMT2A, BMP8A, SIRT1, NCOA1, MTREX, CALM3, RREB1, GZF1, TNRC6B, CD2AP, ADCY2,
RBM48, NUP205, NUP155, ENSG00000287694, MINPP1, DUSP16, PRDX6, ST3GAL6, PIGK, RXRA, LYSMD3, ATP6V1H, HIF1AN, SLC23A2, PBRM1, YPEL5, GLG1, ITGA7, NOC3L, GPN3, EIF5A2, BRAF, TLK1, PSMC5, PCYOX1,
STX16, RTKN2, SWAP70, THBS1, GMPS, SHC3, WDR17, ANKRD26, KMT5B, MRPL33, BACE1, RYBP, SNAI1, SMIM17, TLN2, UBR3, SEC61A1, PSMD1, PSD3, TMOD2, ISL1, ZNF106, KLHL9, FLNB, LLGL1,
NFASC, PHIP, BLTP3A, DDX51, RPL13A, SMURF2, KLHL36, PSME3IP1, CRYAB, DARS2, CAMK1, ACVR2B, RAD54B, PSD4, EIF6, VPS29, ELL2, CLK2, ENSG00000257921, ABCC8, PIEZO1, ZIC5, RAB4B, MCM6, SS18L1,
PSRC1, PRELID3A, LYPD3, ACSL4, GPD1L, HTT, POGZ, RNF216, SUCO, FBXW4, PHF14, MAP2K4, PCDHA7, BRPF3, CREB1, SPATA13, PHF20, PIP5K1B, TMED5, AHCTF1, TADA2B, SYN1, TXNDC5, DIDO1, ARF3,
TMEM132B, NAA60, DDX5, MID1IP1, ZBTB11, IDH3B, BRI3BP, LAMA5, TAOK1, SRRM2, ADGRL4, DCP1A, MTNAP1, ROR1, CEBPG, MRPL9, FBXO46, LRP6, NAPB, CHIC1, MSI2, KPNA6, TRAF6, NFIA, PIKFYVE,
ANXA5, RMP24, ABHD17C, GRSF1, MAPK14, RPS20, STUB1, MIA-RAB4B, CCDC50, WDHD1, PCMTD2, RRM2, RBM25, FOXP4, GTF2A1, CEACAM6, ITGA5, BLTP1, KCTD12, SEMA6A, ABHD10, MED12L, MYH9, RAPGEF6, SKIL,
SKIC2, ST6GALNAC2, KIF20A, NECAP1, SLC6A6, GLRA3, ENG, TLN1, GRN, CGRRF1, TMEM132C, ANKRD50, HSPH1, DZIP3, ABCG1, RNF19A, KDM2A, DPP8, C5orf15, MARK1, KATNAL1, PCDHAC1, NFXL1, KBTBD8, KYAT1,
FBXW7, DNER, LRRC58, VPS13B, CCDC186, MAPK10, TMEM9B, BLOC1S2, PET117, CCPG1, OCRL, SLC30A1, PLEKHH1, HOXC11, SF3A3, CKAP5, APOD, HSP90AA1, CANT1, BTG2, GNAO1, RORA, TRAM1, UBE4A, ARPC4-TTLL3,
ACSL3, RSC1A1, HEATR3, INO80D, PEG10, FNIP2, ANKRD30B, ENSG00000255835, RBM15B, TIMCC, OBSCN, EXOC1, GRB2, G3BP1, KCNJ6, ADAR, BDP1, USP25, YY1, SRP72, SCN1A, MAP1B, ERGIC3, PARK7, ZDHHC5,
PTPN12, PPIP5K2, GALNT3, ADNP, WSB1, SSH1, PLXND1, NAA25, RPF1, SLC22A23, ARFGEF3, C4B, CSNK1A1, ARL5B, TCEAL1, ACOT8, SCRN1, MSI1, ATP2C1, KIAA0319, CADPS, UBA2, PRPF19, KHSRP, PCDHA13,
CAMK2A, YTHDF3, CDK10, HIPK1, THADA, GREB1L, DENND1B, ENSG00000288725, ZBED6, SLC7A2, ENSG00000283782, PEX5L, MIGA2, REPS1, PPM1K, TKT, SCRN3, ERI3, MTCL1, SERBP1, FAM120C, WIPF2, WDR1, DHX40, DTNA,
TRIM28, MRPL16, RCBTB1, ZMYND8, PCDHA9, ARHGEF10, FAM163B, ZBTB14, NELFCD, AFG3L2, CNDP2, NRARP, FAR1, USF3, MAPK6, NUDT9, ADORA2B, L1CAM, B4GALT3, HLTF, CLK1, CDC25B, SLC1A2, TP53INP2, ATP6V1C1,
LIN7C, TMEM265, AP4B1, LRP2, FLRT3, DNM1, IRF2BP2, PLXNC1, LCORL, ZXDB, FRYL, DST, BRD4, AKT2, SNAP91, SLC26A2, RUSC2, FRRS1L, LZTS3, SREBF1, TRAPPC9, TSC22D2, NDST3, DGKE, IARS2,
TMEFF2, TRAPPC8, AFF3, MYCT1, SH3BGRL2, ATP1A1, USP5, ABLIM1, MTCL2, GPR176, COPG1, ABI2, ACTR8, CSNK2B, GATC, CCND2, PAN3, FOSB, ZMYND11, TAF1, ENSG00000282278, DPY19L1, XIAP, BIN1, RPS6KB1,
TNRC6C, SLC9A3, PLEKHB1, AP4E1, PPM1H, AMOTL2, RANGAP1, LMBR1, PGM3, PRSS1, BRD8, IPO5, KDM4A, IREB2, SPTAN1, MAP3K5, MEMO1, RBMS2, NBEA, TNPO1, LDLR, AGFG1, KCTD2, ANKRD33B, SPTBN2,
NSD3, SETX, NAA50, CRIM1, JAG1, USH2A, CNTNAP2, NEGR1, ATRX, FEM1B, ANP32B, KTN1, LBR, MLLT3, GNS, CBX1, RGL2, PRORP, PCDH17, DDX24, THAP12, ROCK2, MYEF2, RPL15, SOWAHA,
ANKIB1, PIK3R1, EMG1, PPP1CB, JAK1, ZDBF2, FIP1L1, NAP1L5, PHF12, CDS1, LDLRAD4, DHX37, RPL10A, ARHGEF6, MLLT1, ANGPTL2, PRKCI, NEO1, RAPGEF1, RNF141, NECAB1, E2F6, FAT1, MTMR12, BMI1,
ITFG1, BOD1L1, TLK2, MCM3AP, MYOF, FAM169A, TXN2, GON4L, ZNF107, RCOR1, VWC2L, TPR, PCDHA10, PCDHGA12, MYO9A, PDE7B, ENSG00000258790, MVB12B, AARS2, DLGAP5, CCP110, ARMCX3, ASNS, USP47, GRIA1,
CDH11, SENP6, RCHY1, ZZEF1, TASOR2, COG2, ZNF66, ATF7IP, BPHL, ENSG00000260342, FNIP1, XPO6, KMT2C, SALL4, PCIF1, BUB1, NCOA4, LRP1, RBBP5, FEN1, RELN, ENSG00000251537, SHPRH, PDE4DIP, MMD,
SV2A, SS18, KLF4, STAC2, LCOR, ECH1, WAPL, NUDT21, FLRT2, YWHAQ, ACAP2, NDUFA3, ARAP2, POLQ, RXRB, ENSG00000283149, UBR1, RALYL, GDA, MTUS1, ACVR1B, ARIH1, RPN1, DUT, TMEFF1,
CTH, IFNAR2, ENSG00000287856, GNE, PIBF1, OTULIN, FBRS, PCDHA12, ZNF431, FNDC3A, COG7, PDE10A, TRIM36, MPDZ, SIN3B, GTF2H3, NMD3, TSPYL1, VANGL1, SECISBP2L, BAZ2B, AKAP9, PDE3B, ATXN10, PDS5B,
NCK1, TRIM33, AC025283.2, MYLK, MDGA2, PTAR1, PDCD6IP, WAC, CBX2, TACSTD2, MED29, PLAGL2, SOX3, ANO4, DGCR8, NSD1, GIGYF1, ZBTB4, GALNT10, ASB7, APBB2, ARIH2, ENPP2, NCAM1, ENPP1,
ARID4A, TSPYL4, SAR1A, KANK1, KLHL7, RTCB, RCAN3, HNRNPA2B1, OTUD6B, YY1AP1, NOM1, DMTF1, POM121C, DDX6, EGLN1, MYB, BAZ1A, BCAT1, TMA7, MYH10, RNMT, PLEKHA3, MTFR2, ADAMTS9, UAP1,
SLC39A6, BBIP1, PSEN1, LONRF2, KLHL20, ZDHHC20, SMG1, DOP1A, CREBRF, NMT1, PTPRZ1, HSPA4, LONP2, EPB41L4A, MTR, CCDC7, CACNA2D3, TASP1, CARNMT1, POLR2B, SNX4, NDUFA6, FBXO16, AKAP12, CPB1,
TOP2B, VPS26B, EIF3J, EHHADH, ERO1A, ADD1, STRADA, AP5M1, SYDE1, ATG4C, UQCRC2, ANKHD1-EIF4EBP3, INTS13, DENND2C, NCKAP1, SPAG9, SPTBN1, POLR3D, TBC1D30, AGAP1, UGP2, PNMA5, ZNF493, STIM2, DCUN1D4,
PAM, RARA, PITPNA, LARP1, ILF3, ENSG00000289027, HACE1, NOP58, ARRDC3, EAF1, ABL2, DICER1, BARD1, PIK3R4, ZFHX2, MAST4, IRF2BPL, NUP93, UBE2W, MYLIP, ICMT, BRWD3, LRIG1, CPD, TBL1XR1,
ATRNL1, E2F8, LIMK1, MRPS21, KCNJ3, UBAP2, NBL1, CSNK1G1, EPB41L1, ANKHD1, MLXIP, RAB5B, PPP1CC, FREM2, ST6GALNAC3, IFNAR1, RAD54L, KBTBD2, DNM3, ZNF708, RPN2, VPS72, PPIP5K1, CPEB3, NPTX2,
AQP4, TET2, RNF19B, PRRC2C, SORT1, TRIM16, RWDD1, HNRNPA1L2, PON2, CNOT2, TMEM248, B4GALT6, SYPL1, SEPTIN7, RBFOX2, MTF1, TMEM254, ZER1, KIAA0513, NR4A2, ZFAND3, PCDHA6, BLM, ZNF608, MDN1,
KPNA4, PFKFB3, ENSG00000288894, ZFYVE9, PPIF, CA8, DHX15, FAM171A1, POLK, LAMB1, ATP5MK, PACSIN2, CABLES2, ZFP36, ERAP1, GNPNAT1, IKZF5, TAB3, LRPPRC, MFN1, TP53BP1, TMEM39A, SCYL1, DLG2, HMCN1,
SLC35F5, CAP1, PCDHA4, DLL4, GTF3C4, WIZ, UTP6, ATAD2, TEX2, ACLY, RASAL2, RPS14, DENND5A, KLHDC10, MTCH1, TIAM2, DYNC1H1, CIRBP, SYNRG, LRRC7, MAP3K2, SHISA6, YPEL2, USP46, TMEM170B,
CNKSR2, NCOA6, CLUH, AKIRIN1, ADRM1, GSPT1, RBM27, SLC35A3, BRD1, BAG4, MEFV, PRPF4, RBM6, BAG6, SMAD7, AGTPBP1, NR1D2, PDXK, ADAMTS1, RAB11FIP2, INAFM2, PRDM2, OXR1, LIPT2, CAND1,
XPR1, ZNF282, NSD2, TRPM3, AGTRAP, ZC3H11B, DGCR2, FBXO11, GMFB, LARP4, SLC9A6, FZD3, SRP14, ARHGAP21, COBL, COG3, C2CD5, CHMP2B, FAM217B, MEGF9, GABBR2, SFXN4, GPS1, PAX9, MTMR3,
DSP, RIC1, UBR5, AP1B1, TMEM41B, GARRE1, TMTC4, CNOT1, PRLR, DAAM1, CDC27, GFPT1, SFT2D1, KBTBD11-OT1, FBXL5, CCNT2, LRATD2, UBE3C, GLYR1, ENSG00000273217, CSPP1, MT-ND5, MORC2

Targets supported by HITS-CLIP, qCLASH (9):
- SUZ12 (SUZ12 polycomb repressive complex 2 subunit)
- COA7 (cytochrome c oxidase assembly factor 7)
- HIPK2 (homeodomain interacting protein kinase 2)
- FAM193B (family with sequence similarity 193 member B)
- SEMA7A (semaphorin 7A (JohnMiltonHagen blood group))
- SP1 (Sp1 transcription factor)
- NFIC (nuclear factor I C)
- SKA2 (spindle and kinetochore associated complex subunit 2)
- KITLG (KIT ligand)

Targets supported by qCLASH (18):
- AJUBA (ajuba LIM protein)
- ANKRD52 (ankyrin repeat domain 52)
- BAMBI (BMP and activin membrane bound inhibitor)
- CCDC6 (coiled-coil domain containing 6)
- CUL7 (cullin 7)
- DCTN4 (dynactin subunit 4)
- DCTN6 (dynactin subunit 6)
- DENND11 (DENN domain containing 11)
- EDEM1 (ER degradation enhancing alpha-mannosidase like protein 1)
- EEF1A1 (eukaryotic translation elongation factor 1 alpha 1)
- GGNBP2 (gametogenetin binding protein 2)
- GLO1 (glyoxalase I)
- NUFIP2 (nuclear FMR1 interacting protein 2)
- PALM2AKAP2 (PALM2 and AKAP2 fusion)
- RPS2 (ribosomal protein S2)
- SLAIN2 (SLAIN family member 2)
- SLC25A46 (solute carrier family 25 member 46)
- SMARCA1 (SNF2 related chromatin remodeling ATPase 1)
